Compound: ACP-104
Species: Homo sapiens
Database: DGIdb

Targets (4):
- DRD2 (dopamine receptor D2): TdgClinicalTrial
- DRD3 (dopamine receptor D3): TdgClinicalTrial
- CHRM1 (cholinergic receptor muscarinic 1): TdgClinicalTrial
- HTR2A (5-hydroxytryptamine receptor 2A): TdgClinicalTrial
